microRNA set: SAP30L-AS1
Species: Homo sapiens
Database: miEAA, NPInter mature

microRNAs (13):
hsa-miR-129-2-3p hsa-miR-133b hsa-miR-493-5p hsa-miR-346 hsa-miR-212-5p hsa-miR-532-3p hsa-miR-129-5p hsa-miR-489-3p hsa-miR-143-3p hsa-miR-139-3p hsa-miR-6088 hsa-miR-221-3p hsa-miR-4770
